GO term: mitochondrial coenzyme A transmembrane transport
Species: Rattus norvegicus
Database: Gene Ontology annotations
Description: The process in which coenzyme A is transported across a mitochondrial membrane, into or out of the mitochondrion.
Identifier: GO:1990559
Parent terms: is a coenzyme A transmembrane transport
Aspect: biological process
Evidence codes: IBA biological aspect of ancestor; ISO sequence orthology; ISS sequence or structural similarity

Genes annotated directly (3):
- Dna2 (DNA replication helicase/nuclease 2): involved in, ISO
- Slc25a16 (solute carrier family 25 member 16): involved in, ISS; IBA; ISO
- Slc25a42 (solute carrier family 25, member 42): involved in, ISS; ISO
